Organism: Drosophila melanogaster
Source: Alliance of Genome Resources disease annotations
Evidence codes: IEA electronic annotation

Associated genes (17):
- Grd (Glycine receptor): implicated via orthology, IEA based on GABRA1 (Hsa)
- Ih (I[[h]] channel): implicated via orthology, IEA based on Hcn1 (Rno)
- Gdh (Glutamate dehydrogenase): marker via orthology, IEA based on Glud1 (Rno)
- GluRIIB (Glutamate receptor IIB): implicated via orthology, IEA based on GRIK1 (Hsa)
- clumsy (clumsy): implicated via orthology, IEA based on GRIK1 (Hsa)
- CG8916 (uncharacterized protein): implicated via orthology, IEA based on GABRA1 (Hsa); IEA based on GABRG2 (Hsa)
- 5-HT7 (5-hydroxytryptamine (serotonin) receptor 7): implicated via orthology, IEA based on Htr7 (Rno)
- KaiR1D (Kainate-type ionotropic glutamate receptor subunit 1D): implicated via orthology, IEA based on GRIK1 (Hsa)
- stg1 (stargazin-like protein): marker via orthology, IEA based on Cacng2 (Rno) | implicated via orthology, IEA based on CACNG3 (Hsa)
- Lcch3 (Ligand-gated chloride channel homolog 3): implicated via orthology, IEA based on GABRB3 (Hsa)
- CG11155 (uncharacterized protein): implicated via orthology, IEA based on GRIK1 (Hsa)
- Grik (grik): implicated via orthology, IEA based on GRIK1 (Hsa)
- GluRIIE (Glutamate receptor IIE): implicated via orthology, IEA based on GRIK1 (Hsa)
- Ca-alpha1T (Ca[2+]-channel protein alpha[[1]] subunit T): implicated via orthology, IEA based on CACNA1H (Hsa)
- Glut1 (Glucose transporter 1): implicated via orthology, IEA based on SLC2A1 (Hsa)
- cac (cacophony): implicated via orthology, IEA based on Cacna1a (Rno)
- GluRIID (Glutamate receptor IID): implicated via orthology, IEA based on GRIK1 (Hsa)

Disease: childhood absence epilepsy
A childhood electroclinical syndrome that is characterized by brief and frequent absence seizures in children with age of onset between four and ten years.
Identifier: DOID:1825
Synonyms: akinetic petit mal; atonic absence seizure; atypical absence epilepsy; childhood absence epilepsies; minor epilepsies; Minor Epilepsy
Parent terms: is a childhood electroclinical syndrome
